Disease: growth hormone insensitivity syndrome with immune dysregulation 2
Species: Homo sapiens
Database: Alliance of Genome Resources disease annotations
Description: A syndrome that is characterized by short stature due to insensitivity to growth hormone and that has material basis in heterozygous mutation in the STAT5B gene on chromosome 17q21.
Identifier: DOID:0080837
Synonyms: GHISID2; growth hormone insensitivity syndrome with immune dysregulation 2, autosomal dominant; growth hormone insensitivity with immune dysregulation 2; growth hormone insensitivity with immune dysregulation 2, autosomal dominant
Parent terms: is a autosomal dominant disease; is a Growth Hormone Insensitivity with Immune Dysregulation
Evidence codes: IAGP association of genotype and phenotype

Associated genes (1):
- STAT5B (signal transducer and activator of transcription 5B): implicated, IAGP
